Organism: Homo sapiens
Source: Human Protein Atlas (part 2 of 3)

Genes, continued:
- GDAP1: (group enriched, 74721778.5 Intensity)
- CHL1 (cell adhesion molecule L1 like): (group enriched, 35666126.7 Intensity)
- MKRN1: (group enriched, 8872.2 Intensity)
- TMEM163: (cell type enhanced, 10255179.4 Intensity)
- CNTNAP4: (group enriched, 5028970.8 Intensity)
- GRIK4: (cell type enriched, 864.7 Intensity)
- CAMKV: (group enriched, 108055718.2 Intensity)
- CCDC166: (group enriched, 10490575.2 Intensity)
- CLEC2L: (group enriched, 40756.8 Intensity)
- TTC9: (cell type enhanced, 7280676.7 Intensity)
- CAMK2B: (group enriched, 120664789.8 Intensity)
- CSNK1G3: (group enriched, 79074.6 Intensity)
- NTNG2: (group enriched, 482508.7 Intensity)
- THY1: (group enriched, 206544353.2 Intensity)
- TNKS: (cell type enriched, 4938.5 Intensity)
- LRRN1: (cell type enriched, 269888.9 Intensity)
- PRRT3: (group enriched, 14734441.8 Intensity)
- CPNE5: (group enriched, 31539883.7 Intensity)
- BTRC: (group enriched, 24048.0 Intensity)
- EEF1AKMT1: (group enriched, 66594.2 Intensity)
- SSX2IP: (cell type enhanced, 147935.8 Intensity)
- NR4A2: (cell type enhanced, 15545.9 Intensity)
- SCN1A: (group enriched, 323262.4 Intensity)
- SLC1A4: (cell type enhanced, 87904746.8 Intensity)
- PHACTR1: (group enriched, 25408405.1 Intensity)
- ANKRD36C (ankyrin repeat domain 36C): (cell type enriched, 82824.9 Intensity)
- OLFM2: (group enriched, 526131.0 Intensity)
- NEFH: (group enriched, 138345523.8 Intensity)
- NEURL4: (cell type enriched, 293613.9 Intensity)
- CKMT1B (creatine kinase, mitochondrial 1B): (cell type enhanced, 464821279.2 Intensity)
- NRG3: (cell type enriched, 11333.1 Intensity)
- C2CD4C: (group enriched, 8197580.2 Intensity)
- LIPM: (group enriched, 561060.9 Intensity)
- LMO1 (LIM domain only 1): (cell type enriched, 6341.1 Intensity)
- IQSEC2: (group enriched, 43522745.6 Intensity)
- SYNPR: (group enriched, 1218947.8 Intensity)
- SSTR2: (group enriched, 153709.7 Intensity)
- CHGB: (group enriched, 1362463.2 Intensity)
- TMEM151B: (group enriched, 159502.4 Intensity)
- SPTBN4: (cell type enhanced, 25919037.4 Intensity)
- BRSK1: (group enriched, 18669180.9 Intensity)
- INPP5A: (cell type enhanced, 4342198.3 Intensity)
- DGKG: (group enriched, 11094350.6 Intensity)
- TCP11L1: (group enriched, 14682785.3 Intensity)
- CAP2 (cyclase associated actin cytoskeleton regulatory protein 2): (cell type enhanced, 105443220.3 Intensity)
- CACNA1B: (group enriched, 16923947.8 Intensity)
- ATRNL1: (group enriched, 844782.3 Intensity)
- TIAM2: (group enriched, 10420360.6 Intensity)
- MYRIP: (cell type enhanced, 2674660.7 Intensity)
- RAB37: (cell type enhanced, 987885.0 Intensity)
- KIAA0513: (group enriched, 59702473.0 Intensity)
- NDRG4: (group enriched, 33150689.3 Intensity)
- AKAP12: (cell type enhanced, 73843973.1 Intensity)
- CALB2: (group enriched, 17296463.3 Intensity)
- PPP2R2C: (group enriched, 540026.0 Intensity)
- TENM1: (cell type enriched, 529538.6 Intensity)
- TPRG1L (tumor protein p63 regulated 1 like): (cell type enhanced, 7879909.0 Intensity)
- ARL5B (ARF like GTPase 5B): (cell type enhanced, 1058618.3 Intensity)
- CCDC136: (group enriched, 8312601.7 Intensity)
- UBE2F: (group enriched, 358463.8 Intensity)
- LMTK3: (group enriched, 11132637.1 Intensity)
- SLC12A5: (group enriched, 29349116.5 Intensity)
- TBC1D24: (cell type enhanced, 16257742.6 Intensity)
- SEPTIN11: (cell type enhanced, 248308508.5 Intensity)
- ACBD7: (group enriched, 1464189.7 Intensity)
- CFAP36: (cell type enhanced, 487456.0 Intensity)
- SLC6A9: (group enriched, 1051407.4 Intensity)
- SEPTIN5: (group enriched, 79114471.8 Intensity)
- WSB2: (group enriched, 263310.7 Intensity)
- BRINP2 (BMP/retinoic acid inducible neural specific 2): (group enriched, 464460.5 Intensity)
- SEMA4D: (cell type enhanced, 2106965.6 Intensity)
- DCDC2C: (group enriched, 39321.1 Intensity)
- SYNGR3: (group enriched, 114222482.6 Intensity)
- PLA2G6: (group enriched, 2217743.4 Intensity)
- OGT: (cell type enhanced, 52147664.5 Intensity)
- DNAJC6: (group enriched, 98126548.8 Intensity)
- ATP6V1B2: (cell type enhanced, 343854785.5 Intensity)
- CLSTN1: (group enriched, 16185723.5 Intensity)
- ARHGEF25: (group enriched, 239418.1 Intensity)
- RETREG1: (cell type enhanced, 446474.1 Intensity)
- PET100: (cell type enhanced, 526532.6 Intensity)
- ARL10: (group enriched, 773852.9 Intensity)
- CA11: (group enriched, 1711370.3 Intensity)
- CADPS: (cell type enhanced, 75210717.1 Intensity)
- ADGRL3: (group enriched, 5425130.2 Intensity)
- LIMK1: (cell type enhanced, 4092132.1 Intensity)
- NICN1: (group enriched, 125731.7 Intensity)
- GAD1: (group enriched, 6850815.9 Intensity)
- RAB30: (cell type enhanced, 1798997.9 Intensity)
- TUBB2B: (group enriched, 19189668.1 Intensity)
- IGLON5: (group enriched, 2070058.9 Intensity)
- EFR3B: (cell type enhanced, 8645249.1 Intensity)
- FRS3: (group enriched, 38730.6 Intensity)
- TMEM169: (group enriched, 124447.3 Intensity)
- RTN3: (cell type enhanced, 46971335.1 Intensity)
- MPP2: (group enriched, 17622991.2 Intensity)
- ADGRA1: (group enriched, 40567.5 Intensity)
- TUBA8: (cell type enhanced, 52163606.2 Intensity)
- ERBB4: (cell type enhanced, 1268529.1 Intensity)
- PRKG2: (cell type enriched, 1512743.3 Intensity)
- CNTN6: (group enriched, 6773998.9 Intensity)
- MICU3: (group enriched, 3721752.7 Intensity)
- PCDH9: (group enriched, 12699708.0 Intensity)
- CRTAC1: (cell type enhanced, 16832738.9 Intensity)
- GALNT13: (group enriched, 1422336.9 Intensity)
- KRTAP19-2: (cell type enriched, 265526.7 Intensity)
- CLTCL1 (clathrin heavy chain like 1): (group enriched, 124305.3 Intensity)
- VSNL1 (visinin like 1): (group enriched, 203116387.9 Intensity)
- CORO2A: (cell type enhanced, 2662759.1 Intensity)
- PTPRS: (group enriched, 21316040.4 Intensity)
- CAMKK2: (cell type enhanced, 16095078.6 Intensity)
- FAM135B: (group enriched, 45190.1 Intensity)
- WASHC1: (cell type enriched, 1067086.0 Intensity)
- SLC1A2 (solute carrier family 1 member 2): (group enriched, 300161549.3 Intensity)
- AGBL4: (group enriched, 139452.4 Intensity)
- TMEM229A: (group enriched, 8718.9 Intensity)
- NPR2: (group enriched, 128574.7 Intensity)
- OMG: (group enriched, 55221307.4 Intensity)
- TUBA1A: (cell type enriched, 2161078.4 Intensity)
- ABCA7 (ATP binding cassette subfamily A member 7): (cell type enhanced, 452791.4 Intensity)
- RAP1GDS1: (group enriched, 141795516.9 Intensity)
- MDGA1: (cell type enriched, 10703.4 Intensity)
- PPP2R5B (protein phosphatase 2 regulatory subunit B'beta): (group enriched, 6769962.8 Intensity)
- IL1RAPL2: (cell type enriched, 166042.8 Intensity)
- PLXDC1: (cell type enriched, 250025.7 Intensity)
- NPDC1: (cell type enhanced, 781850.6 Intensity)
- LRRTM4: (group enriched, 838357.0 Intensity)
- STXBP1: (group enriched, 1809596863.7 Intensity)
- MRS2: (group enriched, 700679.3 Intensity)
- ARHGEF4: (group enriched, 1460169.4 Intensity)
- SPRED1: (cell type enriched, 219073.7 Intensity)
- CADPS2: (cell type enhanced, 23236002.1 Intensity)
- NBEA: (cell type enhanced, 20178107.5 Intensity)
- LRRTM2: (group enriched, 1141760.2 Intensity)
- ATP6V1G2: (group enriched, 15118081.9 Intensity)
- ANO3: (group enriched, 37014.7 Intensity)
- SLCO1C1: (cell type enriched, 4251.4 Intensity)
- PTPRR: (cell type enhanced, 843189.9 Intensity)
- RUNDC3A: (group enriched, 9575605.0 Intensity)
- TTBK1: (group enriched, 1329053.7 Intensity)
- KCNA6: (group enriched, 5015405.3 Intensity)
- SLC17A8: (cell type enriched, 273639.5 Intensity)
- PVR: (group enriched, 175170.2 Intensity)
- RASGEF1A: (group enriched, 96886.4 Intensity)
- DESI1: (cell type enriched, 11859946.5 Intensity)
- KLC2: (cell type enhanced, 10842471.8 Intensity)
- S1PR1: (cell type enhanced, 1053849.8 Intensity)
- PRNP: (group enriched, 20710447.8 Intensity)
- TTLL7: (group enriched, 1399688.3 Intensity)
- CLSTN2: (cell type enhanced, 335683.7 Intensity)
- GAS7: (group enriched, 17977062.9 Intensity)
- HEPACAM (hepatic and glial cell adhesion molecule): (group enriched, 7583735.0 Intensity)
- LANCL3: (group enriched, 153836.2 Intensity)
- CLVS1 (clavesin 1): (group enriched, 3054828.0 Intensity)
- ITPKA: (group enriched, 13109671.6 Intensity)
- STMN2: (group enriched, 34256922.4 Intensity)
- LAMP5 (lysosome associated membrane protein 5): (group enriched, 1094599.2 Intensity)
- FBXO44: (group enriched, 1053967.0 Intensity)
- PANX2: (cell type enriched, 40670.0 Intensity)
- UNC13A: (group enriched, 15001629.3 Intensity)
- HOMER1: (group enriched, 30310368.7 Intensity)
- RNF41: (group enriched, 527684.7 Intensity)
- GNB5: (group enriched, 15576283.9 Intensity)
- VGF: (group enriched, 27687542.7 Intensity)
- LRRC73: (cell type enhanced, 1378009.6 Intensity)
- CYTH2: (cell type enhanced, 1947383.9 Intensity)
- MAPK8IP1: (group enriched, 348164.2 Intensity)
- MERTK: (cell type enhanced, 757508.9 Intensity)
- TMEM132A: (group enriched, 5026032.1 Intensity)
- RNF187 (ring finger protein 187): (group enriched, 78205.4 Intensity)
- NT5DC3: (cell type enhanced, 31824613.8 Intensity)
- RAC1: (group enriched, 193145.5 Intensity)
- MTMR2: (cell type enhanced, 5959675.6 Intensity)
- LZTS1: (group enriched, 406373.8 Intensity)
- SLC7A14: (group enriched, 4285736.4 Intensity)
- IDO1: (cell type enhanced, 6848653.4 Intensity)
- ACSBG1: (group enriched, 3323791.3 Intensity)
- NECTIN1: (group enriched, 8360652.9 Intensity)
- ATP2B3 (ATPase plasma membrane Ca2+ transporting 3): (group enriched, 21136088.6 Intensity)
- ISLR2: (group enriched, 1865077.1 Intensity)
- PGM2L1: (group enriched, 72873372.7 Intensity)
- ROBO2: (group enriched, 1123285.6 Intensity)
- SYT12: (group enriched, 23668644.5 Intensity)
- RTN4RL1: (group enriched, 963316.9 Intensity)
- PAK6: (cell type enhanced, 4839932.0 Intensity)
- TTYH1: (group enriched, 25274167.8 Intensity)
- CPNE9: (group enriched, 2769713.6 Intensity)
- NAT14: (cell type enhanced, 1919911.0 Intensity)
- PARP15: (cell type enriched, 15362.9 Intensity)
- PGBD5: (group enriched, 4093709.6 Intensity)
- VAT1L: (group enriched, 27072002.5 Intensity)
- DOC2A: (group enriched, 6258403.1 Intensity)
- HECW2: (cell type enhanced, 13215961.9 Intensity)
- HMGCLL1: (cell type enriched, 26213.6 Intensity)
- RAB40B: (cell type enhanced, 359191.5 Intensity)
- TGM6: (cell type enriched, 289864.5 Intensity)
- BRINP3: (group enriched, 401712.6 Intensity)
- TUBB4A: (group enriched, 1430094016.4 Intensity)
- MAP6D1: (group enriched, 4119232.7 Intensity)
- CLIP2: (group enriched, 46333521.9 Intensity)
- DPF1: (group enriched, 495247.9 Intensity)
- HCN1: (cell type enhanced, 1833352.1 Intensity)
- PLXNA1: (group enriched, 30803727.8 Intensity)
- KIAA1549: (cell type enhanced, 2930063.5 Intensity)
- SCN3A: (group enriched, 1071299.4 Intensity)
- RAPGEF4: (group enriched, 11224896.5 Intensity)
- GLRB: (group enriched, 868973.0 Intensity)
- FBXL17: (group enriched, 162791.8 Intensity)
- NPTX1: (group enriched, 45364038.9 Intensity)
- LIN7A: (cell type enhanced, 23642548.6 Intensity)
- P2RX7: (cell type enhanced, 946746.4 Intensity)
- PLCXD2: (cell type enriched, 123783.4 Intensity)
- SLC25A23: (cell type enhanced, 4354287.4 Intensity)
- FBXL16: (group enriched, 15754488.1 Intensity)
- NCAM1: (group enriched, 701400442.9 Intensity)
- SLITRK4: (cell type enhanced, 30246710.7 Intensity)
- PTP4A1: (cell type enhanced, 333951.6 Intensity)
- SLC4A8: (group enriched, 1976326.9 Intensity)
- AMIGO1 (adhesion molecule with Ig like domain 1): (group enriched, 2165118.0 Intensity)
- SYNGR1: (group enriched, 140571842.1 Intensity)
- SCAMP1: (cell type enhanced, 16256706.8 Intensity)
- GNAL: (cell type enriched, 579341.5 Intensity)
- FAIM2: (cell type enriched, 94779.5 Intensity)
- CACNA1G: (cell type enriched, 1328.6 Intensity)
- CCDC177: (group enriched, 3049724.0 Intensity)
- LRFN5 (leucine rich repeat and fibronectin type III domain containing 5): (cell type enriched, 2147352.1 Intensity)
- JAM2: (cell type enhanced, 3218941.4 Intensity)
- HAPLN2: (group enriched, 33347513.1 Intensity)
- MRPS24: (cell type enhanced, 2141172.5 Intensity)
- ASTN2: (cell type enhanced, 717325.2 Intensity)
- KCTD21 (potassium channel tetramerization domain containing 21): (cell type enhanced, 1626037.9 Intensity)
- ZDHHC14: (cell type enhanced, 129636.7 Intensity)
- FSD1L: (group enriched, 7362261.8 Intensity)
- SHISA9: (group enriched, 270191.3 Intensity)
- CCDC91: (cell type enhanced, 27751019.0 Intensity)
- PPM1H: (cell type enhanced, 29772718.4 Intensity)
- NLGN3: (group enriched, 8423575.8 Intensity)
- PREX2: (group enriched, 198159.6 Intensity)
- ATP6V0D1: (cell type enhanced, 282159394.6 Intensity)
- FABP7: (cell type enhanced, 30445189.2 Intensity)
- SRGAP3: (group enriched, 19860378.1 Intensity)
- PCDHGC4: (group enriched, 585880.6 Intensity)
- TAB3: (group enriched, 193057.0 Intensity)
- GJB6 (gap junction protein beta 6): (group enriched, 1285412.6 Intensity)
- MYO5A: (group enriched, 263141578.3 Intensity)
- STXBP6: (cell type enhanced, 4425520.8 Intensity)
- GABRB1: (cell type enriched, 2037057.0 Intensity)
- NCKIPSD (NCK interacting protein with SH3 domain): (cell type enhanced, 17447924.0 Intensity)
- SLC4A10: (group enriched, 41458326.8 Intensity)
- NELL2: (group enriched, 21032710.1 Intensity)
- RGMB: (group enriched, 176533.0 Intensity)
- AIFM3: (cell type enhanced, 2274889.4 Intensity)
- BLTP3B: (group enriched, 4555884.7 Intensity)
- PITPNM2: (cell type enhanced, 7561423.0 Intensity)
- GRM1: (cell type enhanced, 1331685.8 Intensity)
- KCNAB2: (cell type enhanced, 20699773.9 Intensity)
- GNAZ: (group enriched, 51635824.7 Intensity)
- CPLX3: (group enriched, 1171368.8 Intensity)
- PTPN4: (group enriched, 274216.0 Intensity)
- PPP1R3F (protein phosphatase 1 regulatory subunit 3F): (group enriched, 1389736.6 Intensity)
- MAN2B1 (mannosidase alpha class 2B member 1): (group enriched, 32149503.6 Intensity)
- PCDHB16: (group enriched, 197574.6 Intensity)
- SLC6A8: (cell type enhanced, 2310096.1 Intensity)
- PRKACB: (group enriched, 6137421.6 Intensity)
- UNC5A: (cell type enhanced, 1289433.0 Intensity)
- DCC: (cell type enhanced, 1657022.7 Intensity)
- PRR36: (group enriched, 5952202.2 Intensity)
- LRRC8B: (group enriched, 88293.2 Intensity)
- PPP1R11: (group enriched, 36538.7 Intensity)
- PPFIA2: (group enriched, 42883212.5 Intensity)
- ALDOC: (cell type enhanced, 378144316.8 Intensity)
- KCTD16: (group enriched, 47775207.5 Intensity)
- DPYSL2: (group enriched, 3264682921.7 Intensity)
- FMN2: (group enriched, 6902432.1 Intensity)
- ADCY1: (group enriched, 2203878.7 Intensity)
- CFAP57: (group enriched, 37862170.9 Intensity)
- RIT2: (group enriched, 3103156.3 Intensity)
- SERPINI1: (cell type enhanced, 7732614.4 Intensity)
- ARHGAP33: (group enriched, 850802.1 Intensity)
- VSTM2A: (group enriched, 265232.4 Intensity)
- SLC9A6: (group enriched, 2526047.3 Intensity)
- SLC22A17: (group enriched, 782861.1 Intensity)
- GABRA5: (cell type enhanced, 1198378.8 Intensity)
- CYLD: (cell type enhanced, 19073054.2 Intensity)
- AGAP1: (cell type enhanced, 2876327.4 Intensity)
- ST3GAL5: (cell type enriched, 433368.8 Intensity)
- NECAP1: (group enriched, 33747482.6 Intensity)
- PDE4A: (group enriched, 510586.5 Intensity)
- EPHB2: (group enriched, 1842918.3 Intensity)
- ABL2 (ABL proto-oncogene 2, non-receptor tyrosine kinase): (cell type enhanced, 1936455.4 Intensity)
- TCEAL1: (group enriched, 54001.7 Intensity)
- NLGN4X: (group enriched, 540953.4 Intensity)
- MAPK11: (group enriched, 767755.9 Intensity)
- RAB3A: (group enriched, 132137063.4 Intensity)
- SIRT2: (group enriched, 128036823.7 Intensity)
- RTN4RL2: (group enriched, 8773999.0 Intensity)
- DNAJC27: (group enriched, 30258.1 Intensity)
- CLIP3: (group enriched, 2129412.5 Intensity)
- CPNE4: (group enriched, 2402307.8 Intensity)
- FXYD6: (group enriched, 37663624.7 Intensity)
- SH3GLB2: (cell type enhanced, 108510520.2 Intensity)
- MSL3: (cell type enhanced, 502459.7 Intensity)
- NRIP3: (group enriched, 318259.1 Intensity)
- R3HDM2: (group enriched, 1190039.5 Intensity)
- BCHE: (cell type enhanced, 1554021.3 Intensity)
- KCNJ3: (group enriched, 737215.2 Intensity)
- PTPDC1: (group enriched, 348073.0 Intensity)
- GBA2: (group enriched, 3947458.2 Intensity)
- MTHFD2L: (cell type enhanced, 291119.2 Intensity)
- ARMCX4: (group enriched, 405890.4 Intensity)
- SLC32A1: (group enriched, 17956049.7 Intensity)
- ABLIM3: (cell type enhanced, 2512600.2 Intensity)
- DLGAP1: (group enriched, 14616157.6 Intensity)
- CACNA1I: (group enriched, 1128461.5 Intensity)
- DLGAP3: (group enriched, 13393747.5 Intensity)
- MAPK10 (mitogen-activated protein kinase 10): (group enriched, 5548779.5 Intensity)
- NRBP2: (cell type enhanced, 5554318.8 Intensity)
- DCX: (group enriched, 1619949.1 Intensity)
- CPNE6: (group enriched, 38680888.2 Intensity)
- ARPP21: (group enriched, 129391.8 Intensity)
- GPR158: (cell type enhanced, 9160023.8 Intensity)
- ICA1L: (cell type enhanced, 2909519.9 Intensity)
- SNCG (synuclein gamma): (group enriched, 77628615.6 Intensity)
- WNK2: (cell type enhanced, 10833414.0 Intensity)
- EPB41L1: (cell type enhanced, 109598531.5 Intensity)
- SLC25A22: (group enriched, 17512226.2 Intensity)
- SHANK1: (group enriched, 10596955.9 Intensity)
- CSNK1G2: (cell type enhanced, 2791409.9 Intensity)
- FAM124A: (group enriched, 266260.7 Intensity)
- VPS9D1: (group enriched, 14889366.1 Intensity)
- EEPD1: (cell type enhanced, 529685.5 Intensity)
- PSRC1: (group enriched, 269573.3 Intensity)
- MAPT: (group enriched, 365261597.6 Intensity)
- TRAPPC13: (cell type enhanced, 7668117.8 Intensity)
- STPG2: (cell type enriched, 19103.0 Intensity)
- ELFN1 (extracellular leucine rich repeat and fibronectin type III domain containing 1): (group enriched, 273732.8 Intensity)
- DCLK3: (group enriched, 455336.5 Intensity)
- AKAP5: (group enriched, 2156479.6 Intensity)
- SLC1A6 (solute carrier family 1 member 6): (group enriched, 319031.4 Intensity)
- AVL9: (cell type enhanced, 19605928.2 Intensity)
- CSPG5: (cell type enhanced, 3358444.5 Intensity)
- PPP2R2B: (cell type enriched, 1611946.6 Intensity)
- KCNC3: (group enriched, 349182.8 Intensity)
- DDR2: (cell type enhanced, 143902.1 Intensity)
- CLCNKB: (cell type enhanced, 7858671.8 Intensity)
- NCDN: (group enriched, 185008321.9 Intensity)
- IDS: (group enriched, 1089438.3 Intensity)
- CDK14: (cell type enhanced, 4595774.2 Intensity)
- NTM: (group enriched, 31066753.2 Intensity)
- BTBD8: (group enriched, 5887121.9 Intensity)
- MMP17: (group enriched, 6115.0 Intensity)
- CABLES2: (cell type enhanced, 345099.2 Intensity)
- RIMS4: (group enriched, 763090.7 Intensity)
- ATCAY: (group enriched, 19198648.7 Intensity)
- CA7: (group enriched, 20619.0 Intensity)
- ANKS1B: (group enriched, 21612666.8 Intensity)
- FAM241B: (group enriched, 4572560.6 Intensity)
- CDK5R1: (group enriched, 89324.7 Intensity)
- SSH2: (cell type enhanced, 449463.5 Intensity)
- TMEFF1: (group enriched, 35596.2 Intensity)
- GPR37L1: (cell type enhanced, 1532648.4 Intensity)
- CELSR3: (cell type enriched, 62001.5 Intensity)
- DNMBP: (group enriched, 1172923.6 Intensity)
- NOCT (nocturnin): (cell type enhanced, 111160.3 Intensity)
- KIF5A: (group enriched, 6889272.1 Intensity)
- MAP3K9 (mitogen-activated protein kinase kinase kinase 9): (group enriched, 177301.3 Intensity)
- DPP6: (group enriched, 160013983.8 Intensity)
- CEP170B: (group enriched, 30196181.9 Intensity)
- GDPD5 (glycerophosphodiester phosphodiesterase domain containing 5): (group enriched, 231111.2 Intensity)
- CAMSAP3: (group enriched, 33422945.9 Intensity)
- CLCN4: (group enriched, 351012.5 Intensity)
- WASF1: (group enriched, 30353685.2 Intensity)
- CDH9: (group enriched, 1407728.9 Intensity)
- PRKCE: (group enriched, 28695675.3 Intensity)
- OLIG1 (oligodendrocyte transcription factor 1): (group enriched, 90474.3 Intensity)
- SLC44A1: (group enriched, 9078439.1 Intensity)
- RNF11: (cell type enhanced, 1378022.1 Intensity)
- PRICKLE1: (group enriched, 69785.2 Intensity)
- GRID2: (group enriched, 247586.0 Intensity)
- STAMBPL1: (cell type enhanced, 632598.4 Intensity)
- KCNN3: (group enriched, 427099.7 Intensity)
- SYT11: (group enriched, 1499419.6 Intensity)
- CDH20: (group enriched, 7462122.1 Intensity)
- TNFRSF21: (cell type enhanced, 456113.2 Intensity)
- EFNA5 (ephrin A5): (group enriched, 21538.6 Intensity)
- PDE10A: (cell type enhanced, 209993.1 Intensity)
- RAB3C: (cell type enhanced, 15489482.5 Intensity)
- RGS6: (group enriched, 20197656.3 Intensity)
- SVOP: (group enriched, 1109464.2 Intensity)
- MBLAC1: (cell type enhanced, 188420.3 Intensity)
- SNRK: (group enriched, 397350.6 Intensity)
- AJAP1: (cell type enriched, 12591.3 Intensity)
- CADM4: (group enriched, 17014452.3 Intensity)
- SLC35F1: (cell type enhanced, 452536.3 Intensity)
- GRIK5: (group enriched, 137765.8 Intensity)
- RGS7BP: (group enriched, 3055627.3 Intensity)
- NCKAP1: (cell type enhanced, 235684845.6 Intensity)
- LRSAM1: (cell type enhanced, 11450172.4 Intensity)
- CADM3: (group enriched, 54357535.3 Intensity)
- CPT1C: (cell type enhanced, 2525311.9 Intensity)
- GABRA4: (group enriched, 364534.7 Intensity)
- ASPHD1: (group enriched, 835576.4 Intensity)
- CAMSAP2: (cell type enhanced, 8707168.9 Intensity)
- RAB6B: (group enriched, 26311397.7 Intensity)
- SV2B: (cell type enhanced, 51587997.7 Intensity)
- ATP4A: (cell type enhanced, 4480233.6 Intensity)
- KRABD1: (group enriched, 25802.6 Intensity)
- SESTD1: (group enriched, 3006402.8 Intensity)
- RUSC2: (cell type enriched, 73518.9 Intensity)
- SYNDIG1: (group enriched, 231656.4 Intensity)
- ABCG2: (group enriched, 432738.8 Intensity)
- TBPL1: (cell type enhanced, 1747712.1 Intensity)
- GPR162: (group enriched, 11835.7 Intensity)
- PRRT1 (proline rich transmembrane protein 1): (group enriched, 2958106.0 Intensity)
- AKT3: (cell type enhanced, 4449599.5 Intensity)
- ACTR3B: (group enriched, 34376082.2 Intensity)
- SYT2 (synaptotagmin 2): (group enriched, 1922965.8 Intensity)
- CDKL5: (group enriched, 11118513.9 Intensity)
- CYRIA: (group enriched, 10242103.7 Intensity)
- ZDHHC8: (cell type enriched, 5429.6 Intensity)
- TENM3: (group enriched, 2230132.9 Intensity)
- ARHGAP32: (cell type enhanced, 8966847.1 Intensity)
- ATP6V0C: (cell type enriched, 680358.3 Intensity)
- GID4: (group enriched, 202234.5 Intensity)
- SYT17: (cell type enhanced, 1962240.6 Intensity)
- TMEM25: (group enriched, 116927.0 Intensity)
- WDR47: (group enriched, 11378857.6 Intensity)
- AP2A1: (cell type enhanced, 153675937.6 Intensity)
- NAV3: (cell type enhanced, 401321.9 Intensity)
- ANKRD13D: (cell type enhanced, 1480713.3 Intensity)
- DLG2 (discs large MAGUK scaffold protein 2): (group enriched, 37161925.2 Intensity)
- IGSF8: (group enriched, 219184386.4 Intensity)
- DCLK1 (doublecortin like kinase 1): (group enriched, 126188569.8 Intensity)
- GNAQ: (cell type enhanced, 55002105.1 Intensity)
- PLCH2: (group enriched, 2856442.8 Intensity)
- GABBR2: (group enriched, 23288169.4 Intensity)
- SGSM2: (group enriched, 1167825.1 Intensity)
- OLFM1: (group enriched, 10516802.1 Intensity)
- GFOD1: (group enriched, 26357059.7 Intensity)
- SYT7: (group enriched, 30690294.2 Intensity)
- DMWD: (cell type enhanced, 2245743.3 Intensity)
- SYT4: (group enriched, 475790.2 Intensity)
- AP2M1: (cell type enhanced, 161851826.4 Intensity)
- SLC19A1: (group enriched, 128120.2 Intensity)
- TRUB2: (cell type enhanced, 2764680.3 Intensity)
- LRP3: (group enriched, 234283.6 Intensity)
- CAMK1D: (cell type enhanced, 19816515.0 Intensity)
- NACAD: (group enriched, 3861354.3 Intensity)
- FAM110B: (cell type enhanced, 291925.6 Intensity)
- CRMP1: (group enriched, 172448148.5 Intensity)
- ANKRD40: (group enriched, 19272.7 Intensity)
- HCN2: (cell type enhanced, 1435105.0 Intensity)
- CAMK1: (cell type enhanced, 10057660.6 Intensity)
- SMPD3: (cell type enhanced, 3576232.6 Intensity)
- TENM2: (group enriched, 537032.1 Intensity)
- KCNA3: (group enriched, 264198.9 Intensity)
- SNX10: (group enriched, 462673.7 Intensity)
- CDK5R2: (group enriched, 530563.5 Intensity)
- SLC8A3: (cell type enhanced, 635962.3 Intensity)
- CHIC1: (group enriched, 399230.0 Intensity)
- TMEM178B: (group enriched, 1575980.1 Intensity)
- PCDHAC1: (cell type enriched, 1067115.1 Intensity)
- JPH4: (group enriched, 1232181.6 Intensity)
- SLC9A7: (group enriched, 38933.9 Intensity)
- SYT5: (group enriched, 8188956.3 Intensity)
- KCNJ11: (group enriched, 4197085.9 Intensity)
- MACROD2: (cell type enhanced, 6642437.9 Intensity)
- NCAN: (group enriched, 139350616.4 Intensity)
- KLC1 (kinesin light chain 1): (cell type enhanced, 34652308.7 Intensity)
- SIGMAR1 (sigma receptor chaperone 1): (cell type enhanced, 9202833.2 Intensity)
- NECTIN3: (group enriched, 26518.3 Intensity)
- ATP8A2: (group enriched, 2769450.6 Intensity)
- NECAB2: (group enriched, 45166915.5 Intensity)
- EPHA5: (cell type enhanced, 593062.2 Intensity)
- P2RY1: (group enriched, 498283.6 Intensity)
- TRIM3: (group enriched, 18760651.1 Intensity)
- CHN1: (cell type enhanced, 1709878.8 Intensity)
- FKBP1B: (group enriched, 577251.3 Intensity)

Gene class: Elevated expression in Microglia and Neuropil (cell type (protein))
